# synapse assembly (GO:0007416)

Organism: Caenorhabditis elegans
Source: WormEnrichr library GO Biological Process AutoRIF
Set type: genes linked to the term through PubMed papers that mention both

Genes (58):
egl-19, nra-2, lig-4, unc-11, B0280.11, mes-4, maco-1, nca-2, unc-77, tom-1, rpm-1, skp-1, syg-2, unc-6, mig-1, fsn-1, unc-40, glr-1, exp-1, rsy-1, ceh-28, supr-1, lin-10, ceh-12, dlk-1,
syd-2, nra-4, ykt-6, madd-4, ajm-1, alfa-1, nlg-1, skr-1, unc-5, glr-2, dsh-1, lin-17, egl-20, nab-1, unc-16, cpi-1, mom-5, syg-1, tbb-2, puf-9, clec-38, unc-3, sel-10, elks-1, tba-1,
unc-10, unc-4, cyy-1, unc-116, ess-2, lin-44, syd-1, atg-9
